GO term: urea cycle
Species: Bos taurus
Database: Gene Ontology annotations
Description: The sequence of reactions by which arginine is synthesized from ornithine, then cleaved to yield urea and regenerate ornithine. The overall reaction equation is NH3 + CO2 + aspartate + 3 ATP + 2 H2O = urea + fumarate + 2 ADP + 2 phosphate + AMP + diphosphate.
Identifier: GO:0000050
Synonyms: ornithine cycle; urea biosynthesis; urea biosynthetic process
Parent terms: is a biosynthetic process; is a urea metabolic process
Aspect: biological process
Evidence codes: IBA biological aspect of ancestor; IEA electronic annotation; ISS sequence or structural similarity

Genes annotated directly (6):
- ARG2 (arginase 2): involved in, IBA; IEA
- ARG1 (arginase 1): involved in, IBA; IEA
- OTC (ornithine transcarbamylase): involved in, IEA
- NAGS (N-acetylglutamate synthase): involved in, IEA
- ASL (argininosuccinate lyase): involved in, IEA
- ASS1 (argininosuccinate synthase 1): involved in, IEA; ISS; IBA
